Organism: Homo sapiens
Source: Gene Ontology annotations
Aspect: biological process
Evidence codes: IDA direct assay

Genes annotated directly (1):
- ADARB2 (adenosine deaminase RNA specific B2 (inactive)): involved in, IDA PMID:10836796

GO term: negative regulation of mRNA modification
Any process that decreases the rate, frequency, or extent of the covalent alteration of one or more nucleotides within an mRNA molecule to produce an mRNA molecule with a sequence that differs from that coded genetically.
Identifier: GO:0090367
Parent terms: is a regulation of mRNA modification; is a negative regulation of mRNA metabolic process
Regulates: negatively regulates mRNA modification
